GO term: RNA dihydrouridine synthase activity
Species: Pseudomonas aeruginosa PAO1
Database: Gene Ontology annotations
Description: Catalysis of the reaction: RNA-uracil + NAD(P)+ = RNA-dihydrouridine + NAD(P)H + H+.
Identifier: GO:0106413
Parent terms: is a oxidoreductase activity, acting on the CH-CH group of donors, NAD or NADP as acceptor
Child terms with annotated genes: tRNA dihydrouridine synthase activity (3)
Aspect: molecular function
Evidence codes: IBA biological aspect of ancestor

Genes annotated directly (1):
- PA0559 (hypothetical protein): enables, IBA

Further genes annotated to more specific terms (3):
PA3129, PA4852, PA2795
